beta-adrenergic receptor kinase activity
Macaca mulatta, Gene Ontology annotations

Catalysis of the reaction: [beta-adrenergic receptor] + ATP = [beta-adrenergic receptor]-phosphate + ADP + H+.

Identifier: GO:0047696
Parent terms: is a protein kinase activity
Aspect: molecular function
Evidence codes: IEA electronic annotation

Genes annotated directly: enables, IEA (4):
- GRK2 (G protein-coupled receptor kinase 2)
- GRK3 (G protein-coupled receptor kinase 3)
- GRK5 (G protein-coupled receptor kinase 5)
- GRK6 (G protein-coupled receptor kinase 6)
